Compounds and their targets, Probes & Drugs
Organism: Homo sapiens
Each line gives the genes, then the name.

FTL (biochemical pActivity 4.45); HTT (biochemical pActivity 6.05); ALDH1A1 (biochemical pActivity 4.4) -> WAY-612693
FTL (biochemical pActivity 4.45); KMT2A (biochemical pActivity 4.5); MEN1 (biochemical pActivity 4.5) -> MMV665949
FTL (biochemical pActivity 4.45); LMNA (biochemical pActivity 4.85) -> CARBOFURAN
FTL (biochemical pActivity 4.45); MAPT (biochemical pActivity 4.8); ALOX15 (biochemical pActivity 4.5) -> CANTHAXANTHIN
FTL (biochemical pActivity 4.45); RORC (biochemical pActivity 4.7); ALDH1A1 (biochemical pActivity 4.85) -> ML087 Analog
FTL (biochemical pActivity 4.45); TGR (biochemical pActivity 4.3); MAPT (biochemical pActivity 5.45) -> WAY-336640
FTL (biochemical pActivity 4.45); TGR (biochemical pActivity 4.55) -> WAY-332069
FTL (biochemical pActivity 4.45); THRB (biochemical pActivity 6.05) -> PD230608
FTL (biochemical pActivity 4.47); CAWG_05553 (cellular pActivity 6.25) -> PD231289
FTL (biochemical pActivity 4.5) -> CIL41
FTL (biochemical pActivity 4.5) -> Laureth-10s
FTL (biochemical pActivity 4.5) -> NSC343550
FTL (biochemical pActivity 4.5) -> WAY-304405
FTL (biochemical pActivity 4.5) -> WAY-217389
FTL (biochemical pActivity 4.5) -> WAY-313050
FTL (biochemical pActivity 4.5) -> PD228560
FTL (biochemical pActivity 4.5) -> PD231665
FTL (biochemical pActivity 4.5) -> PD232127
FTL (biochemical pActivity 4.5) -> PD232759
FTL (biochemical pActivity 4.5) -> PD233455
FTL (biochemical pActivity 4.5); AMPC (biochemical pActivity 4.75) -> WAY-299842
FTL (biochemical pActivity 4.5); AR (cellular pActivity 5.8) -> PD217361
FTL (biochemical pActivity 4.5); CYP19A1 (biochemical pActivity 6.7) -> WAY-620057
FTL (biochemical pActivity 4.5); CYP2C9 (biochemical pActivity 6.1); CYP2C19 (biochemical pActivity 5.55) -> PD226000
FTL (biochemical pActivity 4.5); CYP3A4 (biochemical pActivity 4.8) -> PROPANIL
FTL (biochemical pActivity 4.5); GAA (biochemical pActivity 6.75) -> PD231155
FTL (biochemical pActivity 4.5); KCNQ2 (cellular pActivity 6.16) -> PD241457
FTL (biochemical pActivity 4.5); LTA4H (inhibitor) -> N-(pyridin-3-ylmethyl)aniline
FTL (biochemical pActivity 4.5); NPBWR1 (cellular pActivity 5.39); MCHR1 (cellular pActivity 5.1) -> PD229992
FTL (biochemical pActivity 4.5); NPC1 (biochemical pActivity 5.9) -> WAY-600802
FTL (biochemical pActivity 4.5); PLK1 (cellular pActivity 9.7) -> SBE13
FTL (biochemical pActivity 4.5); POLB (biochemical pActivity 5.4); HKDC1 (biochemical pActivity 5.65) -> PD227683
FTL (biochemical pActivity 4.5); RAB9A (biochemical pActivity 5.5); ALOX5 (cellular pActivity 5.3) -> CLORINDIONE
FTL (biochemical pActivity 4.5); RORC (biochemical pActivity 5.45) -> WAY-624708
FTL (biochemical pActivity 4.5); RXFP1 (biochemical pActivity 4.5); MAPT (biochemical pActivity 5.25) -> PD233831
FTL (biochemical pActivity 4.55) -> AVOCATIN A
FTL (biochemical pActivity 4.55) -> WAY-358485
FTL (biochemical pActivity 4.55) -> WAY-625251
FTL (biochemical pActivity 4.55) -> WAY-302150
FTL (biochemical pActivity 4.55) -> WAY-332074
